# SCRT1 (scratch family transcriptional repressor 1)

Organism: Homo sapiens
Source: ChEA3 tissue library, ovary
Content: genes co-expressed with the factor in samples of this tissue

Co-expressed genes (300):
KRTAP12-4 CROCCP1 AC255093.2 BCRP6 RP11-62H7.2 CDCA4P2 CLDND2 CTD-2135J3.4 SHISAL2A FNDC11 QRFP RP11-1195F20.7 MADCAM1 LCN6 IGSF9B GRAMD4P2 RP5-998N21.3 NXNL1 ANP32CP TMEM198 XXCOS-LUCA11.5 RP11-551L14.7 ANO8 GULOP DOCK8-AS1
UTP3 TMEM88 GJC2 KRTAP10-3 AC006033.22 CCDC24 LRRC24 RP11-344L21.1 NOTUM E4F1 RP11-1281K21.2 RP11-19J5.1 SLC2A10 GRIK5 FBXL9P EMC10 DEFA1 U2AF2 SPTBN4 ITGA2B SCRN2 CHCHD3P3 GET4 ELOA3BP MUC2
LINGO1 SPIRE2 MTND1P19 IQCN RYR1 HSPA1B SLC16A11 SP2 ZNF169 ZNF316 RHBDF2 DUSP8P1 ZNF513 KDM4E SNX21 ATN1 SLC2A6 TVP23A FSCN2 LAMA5 SLC5A5 PACS2 CLHC1 RP11-20I23.1 PKD1P5
ZNRF3 IRAK2 CICP14 ESRRAP1 PEX5 ISLR2 SRGAP3 KCNJ11 CH17-39B16.5 TRIM31 RP3-407E4.4 CABYR PRKCG CROCC RP11-589F4.2 SLC35G5 ARHGEF11 RP11-927P21.7 ZNF213 IDUA ADGRD2 WHR1 AC005014.5 RP11-331G2.6 POGLUT2P1
KRTAP5-11 RP11-1023L17.2 EEF1DP7 CCNQ RBBP8NL ZBTB45P2 RP5-1121H13.1 ANKRD20A18P NUDT16L1 RBMXL3 MRPS5P4 LTC4S WDR27 ERN2 CYLC2 RP11-158C21.2 MCF2L GNAQP1 FAM90A3 FAM90A18 FAM90A19 SOX9 CACNG3 TMIGD2 LRP3
FAM90A8 LRRC75B AC093166.4 ABCA2 IQSEC2 HMGB3P4 ZNF629 RTEL1-TNFRSF6B AP3B2 HDAC6 FAM90A4P RREB1 TLCD3B CTD-3107M8.1 DTX2P1 FAM90A14 FAM90A9 IGSF9 FAM90A5 NOD2 FAM90A16 ANO7 MTND4P14 MRRFP1 CFAP157
PRRG2 PPP1R12C RP13-13A3.1 ADGRL1 SLC27A1 PDPK2P NCF1C TSSK1B B3GNT6 METTL22 RP11-629O19.1 IKBKGP1 HEPACAM2 NECTIN1 TH CNTFR ARHGEF1 FNTAP1 MS4A6E RP11-476I15.6 GRIK1 RP11-360K13.2 NTN3 RP11-728L1.1 RP11-578F21.2
RP11-286B5.1 MARK2P13 AQP12A HMGB1P1 SACK1E RP11-618I10.2 FAM90A13 RNF224 TOM1 PRPF38AP2 RP11-66N5.2 KCNIP2 SLC17A8 TRPM4 RP11-621H8.2 CRYZP2 PGAM1P3 TUBAP1 PRPF40B MAMDC4 EIF4A2P1 EFEMP2 TEX13A PNMA8B CLDN9
FOXO3B FGFRL1 RIPOR3 NFYAP1 SH3TC1 LUZP2 WFIKKN2 CDH22 LRRD1 GPR17 IQCF2 ZFTRAF1 OR7E163P NRBF2P4 PRSS33 SCARF1 RP3-476K8.4 DGKQ GGT1 LEP CC2D1B RP11-214K3.5 CLPTM1L PRKXP1 DNAJC17
CCL17 AC016561.1 TPPP ADGRA2 CTD-2522E6.4 SLC47A1P1 RP11-1348G14.7 KCNT1 CTD-2228K2.1 MEIS3 RP11-1134I14.2 C19orf38 TNK2 ATXN2L ANKRD33 AGAP6 TSNARE1 MEGF8 UBA52P5 PRM1 SCRT2 B3GAT1 HGH1 ZACN RAB44
NUMBL OR5P2 RAB40AL RP3-509I19.1 AC002075.3 DZIP1L CLRN1 HSF4 UNC45A RPL23AP72 LCN12 AIFM3 RUNX1 SAPCD2P1 UVSSA PDZD4 TCF20 LYL1 TMCC2 ZSWIM4 CATSPERG ALDH16A1 GLIS2 SLC49A3 WDR6
RP11-583F2.1 SPATA31A7 RP11-700F16.2 KRTAP5-1 PSD2 RP13-608F4.5 TSPEAR MAMLD1 VWC2 ULK1 RP11-174F8.1 RP5-1100E15.4 FYB1 RP11-432M8.3 POLM TUBB8B OSBPL7 CICP17 ENPP7P8 PTPRU RP11-973N13.2 UBE2Q2P16 TCEA1P4 ALKBH4 GNB5
